Organism: Homo sapiens
Source: MSigDB 2026.2.Hs, GO biological process

Members (10):
TRADD, KRT17, TGFB2, TNF, FOXN1, GAL, FST, NUMA1, WNT5A, HPSE

Gene list: GOBP_POSITIVE_REGULATION_OF_HAIR_FOLLICLE_DEVELOPMENT
positive regulation of hair follicle development
Exact source: GO:0051798
